# GO0000792 heterochromatin

Organism: Homo sapiens
Source: miEAA, miRWalk GO mature

microRNAs (53):
hsa-let-7a-5p hsa-let-7b-5p hsa-let-7c-5p hsa-let-7d-5p hsa-let-7e-5p hsa-miR-1-3p hsa-miR-100-5p hsa-miR-103a-3p hsa-miR-10a-5p hsa-miR-10b-5p hsa-miR-122-5p hsa-miR-124-3p hsa-miR-125b-5p hsa-miR-146a-5p hsa-miR-148b-3p hsa-miR-155-5p hsa-miR-16-5p hsa-miR-181b-5p hsa-miR-182-5p hsa-miR-186-5p hsa-miR-191-5p hsa-miR-195-5p hsa-miR-196a-5p hsa-miR-199a-3p hsa-miR-199a-5p
hsa-miR-19a-3p hsa-miR-21-5p hsa-miR-212-3p hsa-miR-221-3p hsa-miR-222-3p hsa-miR-25-3p hsa-miR-26b-5p hsa-miR-320a-3p hsa-miR-328-3p hsa-miR-331-3p hsa-miR-342-5p hsa-miR-34a-5p hsa-miR-375-3p hsa-miR-421 hsa-miR-423-5p hsa-miR-425-3p hsa-miR-484 hsa-miR-505-3p hsa-miR-615-3p hsa-miR-7-5p hsa-miR-744-5p hsa-miR-766-3p hsa-miR-802 hsa-miR-874-3p hsa-miR-877-3p
hsa-miR-877-5p hsa-miR-92a-3p hsa-miR-98-5p
